GOCC_LAMININ_TRIMER
Mus musculus, MSigDB 2026.2.Mm, GO cellular component

laminin trimer

Exact source: GO:0043256

Members (14):
Lamb2, Lamb1, Lamc2, Lama1, Lamb3, Lamc3, Lama3, Lama2, Megf9, Lamc1, Lama5, Lama4, Pmp22, Ntn4
